# purine ribonucleotide catabolic process

Organism: Homo sapiens
Source: Harmonizome dataset GO Biological Process Annotations 2023
Set type: biological process
Association: gene-biological process associations from curated gene annotations
Measurement: association by literature curation

The chemical reactions and pathways resulting in the breakdown of a purine ribonucleotide, a compound consisting of ribonucleoside (a purine base linked to a ribose sugar) esterified with a phosphate group at either the 3' or 5'-hydroxyl group of the sugar. (Gene Ontology, GO_0009154)

Genes (26):
- NUDT4 (nudix hydrolase 4)
- HPRT1 (hypoxanthine phosphoribosyltransferase 1)
- SUCLG1 (succinate-CoA ligase GDP/ADP-forming subunit alpha)
- FITM2 (fat storage inducing transmembrane protein 2)
- ACAT1 (acetyl-CoA acetyltransferase 1)
- MLYCD (malonyl-CoA decarboxylase)
- PNP (purine nucleoside phosphorylase)
- NUDT9 (nudix hydrolase 9)
- PRTFDC1 (phosphoribosyl transferase domain containing 1)
- AMPD3 (adenosine monophosphate deaminase 3)
- NT5E (5'-nucleotidase ecto)
- SORD (sorbitol dehydrogenase)
- ENTPD4 (ectonucleoside triphosphate diphosphohydrolase 4)
- NUDT3 (nudix hydrolase 3)
- NUDT11 (nudix hydrolase 11)
- SUCLG2 (succinate-CoA ligase GDP-forming subunit beta)
- PDE9A (phosphodiesterase 9A)
- NUDT7 (nudix hydrolase 7)
- NT5C2 (5'-nucleotidase, cytosolic II)
- NUDT18 (nudix hydrolase 18)
- NUDT19 (nudix hydrolase 19)
- PDE2A (phosphodiesterase 2A)
- SUCLA2 (succinate-CoA ligase ADP-forming subunit beta)
- NUDT8 (nudix hydrolase 8)
- HINT1 (histidine triad nucleotide binding protein 1)
- NT5C1A (5'-nucleotidase, cytosolic IA)

Link: http://amigo.geneontology.org/amigo/term/GO_0009154
